# PMC10243915-uxad037 Suppl Supplementary Table S1B-Table s3b.pdf-217-ZNF251 ZNF251

Organism: Homo sapiens
Source: Enrichr library Rummagene transcription factors
Set type: gene sets mined from supplementary tables of open-access papers
Resource: https://rummagene.com/

Genes (33):
LRRC8D, ACRV1, TTC27, PSTPIP2, ARHGAP20, ACRBP, ELAPOR2, HOXB3, CDK5RAP2, CNST, SEMA6D, HTR1D, RCC2, WRN, KIF2B, RGS2, BTRC, TSPAN10, IL20RA, YOD1, BRMS1, PRKAB1, P2RX2, PAFAH1B3, TFPI2,
TMEM214, CCDC121, PIAS2, NMNAT3, AMMECR1L, CSPP1, DHRS7, HMGCLL1

Study: PMC10243915
